RXRB (retinoid X receptor beta)
Homo sapiens, ChEA3 tissue library, muscle

Content: genes co-expressed with the factor in samples of this tissue

Co-expressed genes (300):
USP21, RGL2, FASTK, CUEDC2, SH2B1, CNPPD1, TAFAZZIN, CCDC106, SDR39U1, AKT1S1, ZFYVE19, USF2, ZER1, POMGNT2, DLST, TAB1, NAXD, GSK3A, PMVK, MPND, MAP2K7, VAMP2, ZFTRAF1, SHARPIN, TMEM109,
SPSB3, SLC2A4RG, CUEDC1, SLC25A28, MAP2K2, SPATA2, FRS3, ANAPC2, SIRT3, UCK1, UBXN1, METTL25B, TBC1D17, ZNF358, RSAD1, DNAJC4, C16orf86, MOB2, NHERF2, CTDNEP1, UBL7, GTPBP6, CDK11B, MAF1, PTPA,
VPS37C, TOLLIP, C6orf136, TMEM203, SLC35A4, TLE5, VEGFB, NLRX1, TESK1, EEFSEC, ZFAND3, HDAC11, CARM1, NPEPL1, ZNF524, NAPA, ABTB1, HSF1, NR1H2, FUZ, ARAF, MAP1LC3A, DYNLL2, ARL2, DUS1L,
EVI5L, FO538757.1, TMEM150A, IDH3G, WASH3P, KCTD2, POLL, FIZ1, DNAJB2, INTS11, PIGZ, PIP4P1, MYPOP, ZNF865, ULK1, SELENOO, TSR2, GRK2, ZSWIM9, CHMP4B, PSMF1, PDE4A, MRPL38, RNF220, TMEM205,
DHPS, ZNF784, SURF1, TAF6L, TMEM8B, IRF2BP1, CCDC97, HEXD, TUSC2, ZNF579, SP2, DNPEP, CTF1, PCIF1, FBRSL1, MAP3K10, RAB40C, QDPR, PREB, CPTP, PTGES2, THEM6, NDUFV1, KLHL22, TLE2,
DGCR6L, SLC6A8, TPRG1L, CCDC22, WASHC1, PDAP1, RFNG, DHRS4, TMEM94, ULK3, D2HGDH, C11orf68, ACTR1B, NATD1, FAM234A, SSU72, DENND4B, SLC41A3, DEDD, MEPCE, CAMTA2, FOXO4, HIRIP3, UCKL1, MRPS24,
KPTN, WDTC1, THAP7, NAA80, BABAM1, PLCD3, POLR3GL, UBALD1, WASH2P, NPRL3, FAM131B, SLC25A11, FXYD1, MED24, ATG9A, CDC37, USP20, REXO4, PRICKLE3, MLST8, MED25, RNPEPL1, GSTK1, DECR2, NDUFS2,
IQSEC2, LSM10, CD99L2, THRA, MDH2, HSPB6, MUL1, DMTN, SMDT1, NUDT8, RAB7A, TMUB1, CCDC92, CRAT, SCRN2, CDIP1, KEAP1, FAM89B, UBQLN4, BORCS6, AURKAIP1, ASB13, MTARC2, PEX14, RASD2,
CTDSP1, VPS4A, PEX5, TMEM143, ENGASE, LSM14B, GPIHBP1, CHMP6, DGAT1, ZNF517, ZC3H3, RNF10, C3orf18, MUS81, RPP25L, ZNF768, NFIX, DEXI, AKT2, MIB2, TXN2, BCL7B, SYNGR1, ERI3, EXOC3,
MRPL12, UBL4A, FLOT1, ATP5F1D, TRIM3, TMEM201, HMBS, REPIN1, WASH7P, PNPLA2, ERAL1, ABHD8, CBX7, SNRNP25, ACADS, PMF1, TNFSF12, DNAJC11, PLEKHM2, UBALD2, HECTD3, TMEM250, ACTMAP, PPP1R16A, COASY,
RNF167, TMEM86B, NOL3, CYP27A1, SELENBP1, DBNDD2, ABHD14A, ACADVL, PRKACA, MT-ND3, CISD3, HIGD1B, SCN4B, BCKDK, PHF1, FOXRED1, COX4I2, DELE1, KLHDC3, CATSPER3, PDK2, CRTC2, TECR, ENDOG, SARS2,
HCFC1R1, HDHD5, ZNF511, PPM1J, RASL12, ATG4D, GSTM4, GNA11, SLC33A2, RRAGA, MCAT, TSR3, ECH1, THAP8, ASB12, POLR2J, HSD17B8, MRPL10, HSF4, FBXW4, SLC16A5, ADAMTS13, RAB24, ZNF787, STK11
